# PD182099

Organism: Homo sapiens
Source: Probes & Drugs

Targets (7):
- GRIN1 (glutamate ionotropic receptor NMDA type subunit 1): biochemical pActivity 5.55
- GRIN2A (glutamate ionotropic receptor NMDA type subunit 2A): biochemical pActivity 5.55
- GRIN2B (glutamate ionotropic receptor NMDA type subunit 2B): biochemical pActivity 5.55
- GRIN2C (glutamate ionotropic receptor NMDA type subunit 2C): biochemical pActivity 5.55
- GRIN2D (glutamate ionotropic receptor NMDA type subunit 2D): biochemical pActivity 5.55
- GRIN3A (glutamate ionotropic receptor NMDA type subunit 3A): biochemical pActivity 5.55
- GRIN3B (glutamate ionotropic receptor NMDA type subunit 3B): biochemical pActivity 5.55
